Organism: Homo sapiens
Source: ChEA3 tissue library, other lower GI
Content: genes co-expressed with the factor in samples of this tissue

Co-expressed genes (300):
BICDL2, ATP13A2, GALE, CORO1B, WDR45B, LLGL2, CLUH, HID1, ZNF768, SH3GLB2, SSH3, PRRG2, SLC38A10, MAP3K11, SCRIB, KMT2B, IL17RC, RTKN, CHKB, ZNF444, STXBP2, LSR, ALDH16A1, SCAMP2, CYB561,
CAPN1, RNPEPL1, LAD1, HGS, CCDC92, ANXA11, CFL1, BAIAP3, JUP, PKP3, CR392000.1, DNM2, CNKSR1, PAK4, CHMP1A, CLDN7, RAB25, SPPL2B, DEGS2, ASL, TBC1D10B, ADGRG1, EVPL, PPP4C, MGLL,
CSNK1D, PFKL, AP3D1, MT-CYB, TAFAZZIN, TRPM4, SERINC2, RABL6, IGSF8, GGA1, FBXW4, TMC4, ESRP2, RNF10, BAG6, SIRT7, ARHGDIA, DNAJB2, FTLP14, CLDN3, DPP9, IQCE, KRT19, MPST, LYPLA2,
AP2A2, TMEM259, CD151, DEDD2, POMGNT1, HOOK2, MKNK2, TBC1D2, PLXNB1, ARRDC1, SELENOO, NANS, PACS2, TAGLN2, ARF1, BTBD6, MT-ND1, PNPLA6, VAMP8, MVP, TUBB4B, RASSF7, SYNGR2, GPR108, DDR1,
MVD, UPF1, UCP2, TST, PFKP, PLA2G10, ARPC1A, ORAI1, PGAP6, TMEM125, PHRF1, PTPN18, ATP6AP1, ZMIZ2, PNPLA2, CDK2AP2, ARFIP2, MIR1199, TM7SF2, ARSA, TECPR1, IFI27, TRABD, SYMPK, HOXB6,
NOXA1, PTPN6, DAP, RHOT2, GSK3A, GLB1, STRN4, PITPNM1, GAPDH, S100A11, MAP2K2, FLOT1, FAM167B, CDC34, GMPPB, PISD, KDF1, CNPPD1, LDHD, RAB8A, GRN, DNAJC5, TLE5, INTS11, MED15,
SLC27A4, CDHR4, VPS37C, DUS1L, SACK1E, AGPAT2, MBD6, NR1H2, MFSD6L, HDHD3, ACADVL, SMAGP, TNFSF13, SFTA2, EMC10, CRB3, GJB1, SUPT5H, EPN1, TPI1, CLDN4, LAMA5, CRACR2B, ARHGAP8, CTDSP1,
GTF2IRD1, CFAP141, NACC1, MTATP6P1, SRRT, AC005077.14, ELAC2, CC2D1A, ARSD, IRF5, ECHS1, FURIN, SLC25A39, TMEM63B, KAAG1, RAC1, CFAP276, PSD4, ZNF76, BDH1, SLC35A4, TOR2A, MARK2, NCLN, ZNF213,
COQ4, MED16, SGSM3, EFNA1, VSIG2, SPINT2, UQCRC1, TMEM63A, CLPTM1L, RP11-34P13.15, CDK10, FBXW5, GIPC1, MYO1C, TMUB1, LRRC8E, KLHDC4, GUK1, SPHK2, STK25, ADAM15, AP1B1, MAP3K10, SLC44A4, GALM,
ITGB4, ALDOA, ARAF, PPP2R3B, TRAF4, ATXN7L3, CCDC78, TTC7A, PRSS8, SEMA4B, NQO1, GNAS, TOM1, MTFP1, VRK3, DNAJA3, HAGH, LTBR, TTLL10, MFSD12, KIF12, FXYD3, POR, DECR2, SLC25A1,
PLA2G6, CANT1, WIPF2, FBRS, CTDP1, SLC39A4, PPP2R1A, VAMP2, ACKR1, IKBKGP1, PPP1R26, RALY, ATG4B, SPINT1, MPC1, IRAK1, BCAM, METTL25B, AP1M2, OPA3, PCYT2, OGFR, RGS14, NCKIPSD, DENND6B,
NADK, PIP4P1, COASY, SYVN1, GNB2, CD9, EIF3C, KIF1C, PPL, TNK1, PLPP2, NHSL3, HOXB8, NIBAN2, CIMAP1B, HDAC10, WBP2, BSPRY, TRAF7, CAPNS1, KLK11, TUBGCP6, TSC2, AP5B1, EML2

Transcription factor: ZBTB42 (zinc finger and BTB domain containing 42)
